Organism: Mus musculus
Source: RegNetwork

Targets (2):
- Lhx9 (LIM homeobox protein 9)
- Sox9 (SRY (sex determining region Y)-box 9)

Regulator: Dmrt1 (doublesex and mab-3 related transcription factor 1)
